# dolichol-phosphate-mannose synthase complex

Organism: Homo sapiens
Source: Gene Ontology annotations
Aspect: cellular component
Evidence codes: IBA biological aspect of ancestor; IDA direct assay; IPI physical interaction

A protein complex that possesses dolichyl-phosphate beta-D-mannosyltransferase activity; contains a catalytic subunit, a regulatory subunit, and a third subunit that stabilizes the complex. In human and several other metazoa, the subunits are named DPM1, DPM2 and DPM3, respectively.

Genes annotated directly (3):
- DPM1 (dolichyl-phosphate mannosyltransferase subunit 1, catalytic): part of, IDA PMID:10835346; IPI PMID:10835346; IDA PMID:9724629
- DPM2 (dolichyl-phosphate mannosyltransferase subunit 2, regulatory): part of, IDA PMID:10835346; IPI PMID:10835346; IBA
- DPM3 (dolichyl-phosphate mannosyltransferase subunit 3, regulatory): part of, IDA PMID:10835346; IPI PMID:10835346; IBA

Identifier: GO:0033185
Synonyms: dolichyl-phosphate beta-D-mannosyltransferase complex; DPM synthase complex
Parent terms: is a mannosyltransferase complex
